cd95 death-inducing signaling complex
Homo sapiens, Harmonizome dataset COMPARTMENTS Text-mining Protein Localization Evidence Scores

A protein complex formed upon binding of Fas/CD95/APO-1 to its ligand. The complex includes FADD/Mort1, procaspase-8/10 and c-FLIP in addition to the ligand-bound receptor. (Gene Ontology, GO_0031265)

Set type: cellular component
Association: protein-cellular component associations from automated text-mining of biomedical literature
Measurement: association by text-mining

Genes (23):
- FADD (Fas associated via death domain)
- CASP8 (caspase 8)
- FAF1 (Fas associated factor 1)
- CFLAR (CASP8 and FADD like apoptosis regulator)
- AATF (apoptosis antagonizing transcription factor)
- DEDD (death effector domain containing)
- FASLG (Fas ligand)
- STAP2 (signal transducing adaptor family member 2)
- CRADD (CARD and death domain containing adaptor protein)
- BCL2L1 (BCL2 like 1)
- NEDD8 (NEDD8 ubiquitin like modifier)
- RIPK1 (receptor interacting serine/threonine kinase 1)
- TNFSF10 (TNF superfamily member 10)
- CASP2 (caspase 2)
- SMPD1 (sphingomyelin phosphodiesterase 1)
- CASP3 (caspase 3)
- CARD17P (caspase recruitment domain family member 17, pseudogene)
- TRAF2 (TNF receptor associated factor 2)
- UBD (ubiquitin like modifier D)
- CASP10 (caspase 10)
- PTPN6 (protein tyrosine phosphatase non-receptor type 6)
- SUMO1 (small ubiquitin like modifier 1)
- BTK (Bruton tyrosine kinase)
